medulla layer M6
Drosophila melanogaster, FlyBase phenotype annotations (phenotypic class, or the anatomical structure affected)

Sixth most lateral layer of the medulla, immediately lateral to the serpentine layer. It lies between the lamina neuron L1's arborization and the serpentine layer (Fischbach and Dittrich, 1989).

Identifier: FBbt:00003755
Synonyms: medulla layer 6; R7 layer; stratum M6
Parent terms: is a medulla layer; part of outer medulla

Genes whose perturbation gives this phenotype (4):
- seq (sequoia): seq<SH1898> (adult stage, somatic clone) PMID:18978776; seq<5> (adult stage, somatic clone) PMID:18978776; seq<6> (adult stage, somatic clone) PMID:18978776; 1 more
- Sema1a (Semaphorin 1a): Sema1a<k13702> (P-stage, somatic clone) PMID:23352166; Sema1a<k13702> (adult stage, somatic clone) PMID:23352166
- CadN (Cadherin-N): CadN<Δ14> (adult stage, somatic clone) PMID:23352166; CadN<M19> (adult stage, somatic clone) PMID:23352166; CadN<405> PMID:18978776; 1 more
- PlexA (Plexin A): PlexA<22> (P-stage) PMID:38738602
